# cerebral infarction

Organism: Danio rerio
Source: Alliance of Genome Resources disease annotations
Evidence codes: IEA electronic annotation

A cerebrovascular disease that is characterized by an area of necrotic tissue in the brain resulting from a blockage or narrowing in the arteries supplying blood and oxygen to the brain.

Associated genes (105):
- ntrk2b (neurotrophic tyrosine kinase, receptor, type 2b): implicated via orthology, IEA based on NTRK2 (Hsa)
- pon2 (paraoxonase 2): implicated via orthology, IEA based on PON2 (Hsa)
- tnfb (tumor necrosis factor b (TNF superfamily, member 2)): implicated via orthology, IEA based on LTA (Hsa), TNF (Hsa)
- mhc1zea (major histocompatibility complex class I ZEA): implicated via orthology, IEA based on HLA-A (Hsa), HLA-B (Hsa)
- pla2g7 (phospholipase A2, group VII (platelet-activating factor acetylhydrolase, plasma)): marker via orthology, IEA based on PLA2G7 (Hsa)
- park7 (parkinson protein 7): implicated via orthology, IEA based on PARK7 (Hsa)
- lipg (lipase G, endothelial type): implicated via orthology, IEA based on LIPG (Hsa)
- kcnn4 (potassium intermediate/small conductance calcium-activated channel, subfamily N, member 4): implicated via orthology, IEA based on KCNN4 (Hsa)
- hif1ab (hypoxia inducible factor 1 subunit alpha b): marker via orthology, IEA based on HIF1A (Hsa)
- tnfrsf11b (tumor necrosis factor receptor superfamily, member 11b): marker via orthology, IEA based on TNFRSF11B (Hsa)
- mhc2dcb (major histocompatibility complex class II DCB gene): implicated via orthology, IEA based on HLA-DRB1 (Hsa)
- mhc1zca (major histocompatibility complex class I ZCA): implicated via orthology, IEA based on HLA-A (Hsa), HLA-B (Hsa)
- brinp3b (BMP/retinoic acid inducible neural specific 3b): marker via orthology, IEA based on BRINP3 (Hsa)
- hnf1a (HNF1 homeobox a): implicated via orthology, IEA based on HNF1A (Hsa)
- viml (vimentin like): marker via orthology, IEA based on Vim (Rno)
- ace (angiotensin I converting enzyme (peptidyl-dipeptidase A) 1): implicated via orthology, IEA based on ACE (Hsa)
- npy (neuropeptide Y): marker via orthology, IEA based on Npy (Rno)
- mhc1uma (major histocompatibility complex class I UMA): implicated via orthology, IEA based on HLA-A (Hsa), HLA-B (Hsa)
- mhc1uba (major histocompatibility complex class I UBA): implicated via orthology, IEA based on HLA-A (Hsa), HLA-B (Hsa)
- tomm40 (translocase of outer mitochondrial membrane 40 homolog (yeast)): implicated via orthology, IEA based on TOMM40 (Hsa)
- ephx2 (epoxide hydrolase 2, cytoplasmic): implicated via orthology, IEA based on Ephx2 (Rno)
- mhc2dab (major histocompatibility complex class II DAB gene): implicated via orthology, IEA based on HLA-DRB1 (Hsa)
- cart2 (cocaine- and amphetamine-regulated transcript 2): implicated via orthology, IEA based on Cartpt (Rno)
- serpine1 (serpin peptidase inhibitor, clade E (nexin, plasminogen activator inhibitor type 1), member 1): implicated via orthology, IEA based on Serpine1 (Rno)
- pdx1 (pancreatic and duodenal homeobox 1): implicated via orthology, IEA based on PDX1 (Hsa)
- mhc2dgb (major histocompatibility complex class II DGB gene): implicated via orthology, IEA based on HLA-DRB1 (Hsa)
- grin1a (glutamate ionotropic receptor NMDA type subunit 1a): implicated via orthology, IEA based on GRIN1 (Hsa)
- mhc2d8.45b1 (major histocompatibility complex class II d8.45b1): implicated via orthology, IEA based on HLA-DRB1 (Hsa)
- apoa4b.1 (apolipoprotein A4 b, tandem duplicate 1): implicated via orthology, IEA based on APOA5 (Hsa)
- serping1 (serpin peptidase inhibitor, clade G (C1 inhibitor), member 1): implicated via orthology, IEA based on SERPING1 (Hsa)
- apoa4a (apolipoprotein A4 a): implicated via orthology, IEA based on APOA5 (Hsa)
- gch1 (GTP cyclohydrolase 1): implicated via orthology, IEA based on GCH1 (Hsa)
- map2 (microtubule-associated protein 2): implicated via orthology, IEA based on Map2 (Rno)
- slc6a1b (solute carrier family 6 member 1b): marker via orthology, IEA based on Slc6a1 (Rno)
- gsnb (gelsolin b): marker via orthology, IEA based on GSN (Hsa)
- mhc1zda (major histocompatibility complex class I ZDA): implicated via orthology, IEA based on HLA-A (Hsa), HLA-B (Hsa)
- rnasel3 (ribonuclease like 3): marker via orthology, IEA based on ANG (Hsa)
- mtr (5-methyltetrahydrofolate-homocysteine methyltransferase): implicated via orthology, IEA based on MTR (Hsa)
- baxa (BCL2 associated X, apoptosis regulator a): marker via orthology, IEA based on Bax (Rno)
- ltc4s (leukotriene C4 synthase): implicated via orthology, IEA based on LTC4S (Hsa)
- naalad2 (N-acetylated alpha-linked acidic dipeptidase 2): implicated via orthology, IEA based on FOLH1 (Hsa)
- sos1 (son of sevenless homolog 1 (Drosophila)): marker via orthology, IEA based on SOS1 (Hsa)
- gsna (gelsolin a): marker via orthology, IEA based on GSN (Hsa)
- tnfa (tumor necrosis factor a (TNF superfamily, member 2)): implicated via orthology, IEA based on LTA (Hsa), TNF (Hsa)
- rnasel2 (ribonuclease like 2): marker via orthology, IEA based on ANG (Hsa)
- f7 (coagulation factor VII): implicated via orthology, IEA based on F7 (Hsa)
- phactr1 (phosphatase and actin regulator 1): implicated via orthology, IEA based on PHACTR1 (Hsa)
- anxa1c (annexin A1c): marker via orthology, IEA based on Anxa1 (Rno)
- f2 (coagulation factor II, thrombin): implicated via orthology, IEA based on F2 (Hsa)
- mhc1zja (major histocompatibility complex class I ZJA): implicated via orthology, IEA based on HLA-A (Hsa), HLA-B (Hsa)
- ptgis (prostaglandin I2 (prostacyclin) synthase): implicated via orthology, IEA based on PTGIS (Hsa), Ptgis (Rno); IEA based on PTGIS (Hsa)
- apoba (apolipoprotein Ba): marker via orthology, IEA based on APOB (Hsa)
- appa (amyloid beta precursor protein a): marker via orthology, IEA based on APP (Hsa)
- itgam.2 (integrin, alpha M (complement component 3 receptor 3 subunit), tandem duplicate 2): marker via orthology, IEA based on ITGAM (Hsa)
- vim (vimentin): marker via orthology, IEA based on Vim (Rno)
- tbxas1 (thromboxane A synthase 1 (platelet)): implicated via orthology, IEA based on TBXAS1 (Hsa)
- agxt2 (alanine--glyoxylate aminotransferase 2): implicated via orthology, IEA based on AGXT2 (Hsa)
- anxa1a (annexin A1a): marker via orthology, IEA based on Anxa1 (Rno)
- nr1h3 (nuclear receptor subfamily 1, group H, member 3): implicated via orthology, IEA based on NR1H3 (Hsa)
- bcl2a (BCL2 apoptosis regulator a): marker via orthology, IEA based on Bcl2 (Rno)
- cbsb (cystathionine beta-synthase b): implicated via orthology, IEA based on CBS (Hsa)
- grin1b (glutamate ionotropic receptor NMDA type subunit 1b): implicated via orthology, IEA based on GRIN1 (Hsa)
- tyms (thymidylate synthetase): implicated via orthology, IEA based on TYMS (Hsa)
- icam3 (intercellular adhesion molecule 3): marker via orthology, IEA based on Icam1 (Rno)
- cbsa (cystathionine beta-synthase a): implicated via orthology, IEA based on CBS (Hsa)
- ntrk2a (neurotrophic tyrosine kinase, receptor, type 2a): implicated via orthology, IEA based on NTRK2 (Hsa)
- brinp3a.1 (BMP/retinoic acid inducible neural specific 3a, tandem duplicate 1): marker via orthology, IEA based on BRINP3 (Hsa)
- apobb.1 (apolipoprotein Bb, tandem duplicate 1): marker via orthology, IEA based on APOB (Hsa)
- thbd (thrombomodulin): implicated via orthology, IEA based on THBD (Hsa)
- si:ch73-208g10.1 (si:ch73-208g10.1): marker via orthology, IEA based on Icam1 (Rno)
- mhc1zfa (major histocompatibility complex class I ZFA): implicated via orthology, IEA based on HLA-A (Hsa), HLA-B (Hsa)
- ifnphi3 (interferon phi 3): implicated via orthology, IEA based on Ifnb1 (Rno); IEA based on IFNB1 (Hsa)
- rbp4 (retinol binding protein 4, plasma): marker via orthology, IEA based on RBP4 (Hsa)
- apobb.2 (apolipoprotein Bb, tandem duplicate 2): marker via orthology, IEA based on APOB (Hsa)
- mhc2dbb (major histocompatibility complex class II DBB gene): implicated via orthology, IEA based on HLA-DRB1 (Hsa)
- hmgb1a (high mobility group box 1a): marker via orthology, IEA based on HMGB1 (Hsa)
- gpx3 (glutathione peroxidase 3): implicated via orthology, IEA based on GPX3 (Hsa)
- hmgb1b (high mobility group box 1b): marker via orthology, IEA based on HMGB1 (Hsa)
- gch2 (GTP cyclohydrolase 2): implicated via orthology, IEA based on GCH1 (Hsa)
- ifnphi2 (interferon phi 2): implicated via orthology, IEA based on Ifnb1 (Rno)
- lta (lymphotoxin alpha (TNF superfamily, member 1)): implicated via orthology, IEA based on LTA (Hsa)
- zgc:153993 (zgc:153993): marker via orthology, IEA based on Bax (Rno)
- apoa4b.2 (apolipoprotein A4 b, tandem duplicate 2): implicated via orthology, IEA based on APOA5 (Hsa)
- g6pd (glucose-6-phosphate dehydrogenase): marker via orthology, IEA based on G6pd (Rno)
- bhmt (betaine--homocysteine S-methyltransferase): implicated via orthology, IEA based on BHMT (Hsa)
- mthfr (methylenetetrahydrofolate reductase (NAD(P)H)): implicated via orthology, IEA based on MTHFR (Hsa)
- brinp3a.2 (BMP/retinoic acid inducible neural specific 3a, tandem duplicate 2): marker via orthology, IEA based on BRINP3 (Hsa)
- apoeb (apolipoprotein Eb): implicated via orthology, IEA based on APOE (Hsa)
- hif1aa (hypoxia inducible factor 1 subunit alpha a): marker via orthology, IEA based on HIF1A (Hsa)
- ndufa13 (NADH:ubiquinone oxidoreductase subunit A13): marker via orthology, IEA based on Ndufa13 (Rno)
- kalrna (kalirin RhoGEF kinase a): implicated via orthology, IEA based on KALRN (Hsa)
- appb (amyloid beta precursor protein b): marker via orthology, IEA based on APP (Hsa)
- pros1 (protein S): implicated via orthology, IEA based on PROS1 (Hsa)
- myrf (myelin regulatory factor): implicated via orthology, IEA based on MYRF (Hsa)
- alox5ap (arachidonate 5-lipoxygenase activating protein): implicated via orthology, IEA based on ALOX5AP (Hsa)
- tomm40l (translocase of outer mitochondrial membrane 40 homolog, like): implicated via orthology, IEA based on TOMM40 (Hsa)
- anxa1d (annexin A1d): marker via orthology, IEA based on Anxa1 (Rno)
- itga9 (integrin subunit alpha 9): implicated via orthology, IEA based on ITGA9 (Hsa)
- pon1 (paraoxonase 1): implicated via orthology, IEA based on PON1 (Hsa)
- kalrnb (kalirin RhoGEF kinase b): implicated via orthology, IEA based on KALRN (Hsa)
- mhc1zba (major histocompatibility complex class I ZBA): implicated via orthology, IEA based on HLA-A (Hsa), HLA-B (Hsa)
- f7i (coagulation factor VIIi): implicated via orthology, IEA based on F7 (Hsa)
- anxa1b (annexin A1b): marker via orthology, IEA based on Anxa1 (Rno)
- apoea (apolipoprotein Ea): implicated via orthology, IEA based on APOE (Hsa)
- f5 (coagulation factor V): implicated via orthology, IEA based on F5 (Hsa)

Further genes annotated to more specific terms (150):
snap91a, c3a.4, cxcr3.3, crtc1a, nox1, nos2a, hspa4b, serpinf1, nae1, slc9a1b, hmox1a, grin3bb, htra2-7, nfkbiab, rbfox3a, csf3a, ngfa, slc2a1a, glula, xrcc1, creb1b, polb, egr1, ak1, si:dkey-10b15.8,
egr4, abcc8b, vegfaa, irf4l, badb, casp3a, sod1, grpel1, cxcr3.1, rpl28, csf3b, il1b, c3a.1, creb1a, apcs, shha, nod2, htra2-3, apaf1, mtor, bada, bdnf, tgfb1a, bnip3lb, grin3ba,
htra2-4, grin3a, prkcg, crp3, s100b, ngfrb, crp5, ncam1a, notch3, dnmt3ab, casp3b, epoa, hdac9b, c3a.2, pawr, th, casp6b.1, dicer1, upp1, slc12a2l, agt, vegfab, ptprz1b, maptb, runx1,
eif2s1a, hmox1b, nrg1, slc1a2a, gsk3ba, cldn5a, epob, aifm1, nfe2l2a, dnmt3aa, pdgfra, grin2bb, crhb, egr2b, il1fma, tnfrsf1a, dynll1, crp6, crp7, il6, slc9a1a, gdnfb, crp4, fgf2, irf4b,
parp1, htra2-10, mapk3, gap43, casp6a, epcam, irf4a, snap91b, bnip3, gapdh, ogg1, becn1, slc12a2, htra1b, grin2ba, rbfox3b, nampt4.1, ghrl, mapk1, ercc6, htra2-6, mag, bcan, ephb2a, tlr4ba,
si:busm1-sl7.7, htra1a, nos2b, hvcn1, pdgfrb, ap2b1, calca, hamp, slc1a2b, hp, ngfb, camk2a, eif2s1b, ncam1b, grin2aa, mmp9, has2, gdnfa, htra2-14, ptprz1a, glulb, casp6b.2, shhb, bnip3la, hspa4a

Identifier: DOID:3526
Synonyms: AIS; anterior choroidal artery infarction; arterial ischemic stroke; Cerebral infarct; cerebral infarctions; cerebral ischemic stroke
Parent terms: is a brain infarction
Child terms with annotated genes: autosomal recessive cerebral arteriopathy with subcortical infarcts and leukoencephalopathy 1 (1); autosomal recessive cerebral arteriopathy with subcortical infarcts and leukoencephalopathy 2 (2); middle cerebral artery infarction (163)
